Organism: Homo sapiens
Source: ChEA3 tissue library, prostate
Content: genes co-expressed with the factor in samples of this tissue

Co-expressed genes (300):
INKA1, GJC2, OXER1, RP11-694I15.7, HEG1, ANKRD53, SERTAD4, PJVK, KCNK2, HYAL1, NONOP2, CISH, MATN3, ADGRF3, CDK15, TACR1, SNTG2, CLEC4F, FTOP1, VAX2, SLC6A1, HOXD4, ASPRV1, SNX25P1, SORCS2,
HOXD3, M1AP, CCR5, RFX8, ABCG5, RP11-401N16.2, UCN, CIMIP2C, HOXD1, AC093162.5, POMC, SLC23A3, SPINK8, CXCR2P1, ESPNL, EFHD1, LYG1, DHRS3, MAP10, SIX2, FZD10, XXCOS-LUCA11.5, SLC9A3, HMGB1P31, OR7E91P,
AC006011.4, C1GALT1C1L, RP11-348H3.2, TFCP2L1, NRROS, RASL11B, NOTCH1, FAHD2CP, PLB1, CORO6, TTC7A, DKK2, CCR3, DAB2IP, FBXO2, KCNS3, RP11-562I5.1, MPZ, CYS1, CPA3, COLQ, SLC1A3, AC008074.5, CLXN, CRYBA2,
IFITM10, MRC2, DCLK3, RUFY4, ARHGEF33, AC097359.2, CTD-2135J3.4, CNPPD1, GPR55, INPP1, SLAMF1, KLHDC8A, RP11-397E7.4, ZPBP2, ECEL1, ZAP70, HOXD10, ZFAND2B, IL17RE, AC011742.3, NDUFAF4P3, CCDC185, CCRL2, PCDHGC3, CD34,
AC125238.3, HMGB1P3, RFTN1, CDC42EP3, CTB-60B18.23, CRACDL, RP13-512J5.1, COL5A1, MTND5P25, HAPLN2, INO80B, MGARP, CX3CR1, AXDND1, RP11-724O16.1, NLRC4, CATSPERE, MTND4P11, SMARCE1P6, TMEM81, MTATP6P13, AC016700.6, EDARADD, CNRIP1, FKBP1B,
DOK1, HMGB1P27, DPPA2P2, CHADL, AL513523.1, AL513523.2, NXPH2, UBE2FP1, RP11-295K3.1, FAM78B, RP11-736N17.9, PRLH, KLK5, CRHBP, MED28P3, PLCD1, C1QTNF5, UBA7, TNN, LAPTM4A, RP11-111H13.1, CFH, NAGK, CHN1, C1QTNF2,
STK32B, TNFAIP6, PRSS42P, HOXD11, CDK4P1, VN1R20P, NAT8B, AC110299.5, CYP4X1, CD200R1, GPBAR1, TMEM198, SIRPA, TMEM150A, AC121251.1, CCR1, ANKDD1B, EPAS1, KLHDC8B, AC097523.1, RBMXP4, CHST13, CD86, RP11-1029M24.4, PDCL3P4,
FASLG, DNAJC19P5, RPS27, AC012358.4, TCF7L1, RXRG, RP11-488L18.3, FBLN7, CFAP96, CCR2, ZBTB12BP, SNORC, NR1I2, TMEM89, RP11-299J3.6, GCKR, EMCN, AC068134.10, RPSAP18, MTND4P23, AC003682.17, VIT, PFN4, AC140076.1, CHCHD2P5,
HAAO, DPT, RPSAP70, LY75, ATP5MC2P3, CTD-2248H3.1, ENO1P1, MTCO1P21, CMTM8, UGT1A6, ICOS, MTCO1P17, AC105402.2, AC105402.3, FMO3, DRC1, ADPRH, CFAP90, RP11-1E1.2, FCRLA, HNRNPKP5, STK11IP, TIMM8AP1, QPCT, CD247,
BTLA, MRPS18AP1, INPP5D, AMT, PRSS44P, SLC40A1, RP11-287D1.3, ABCG2, WNT9A, KRT8P15, ATP13A5, MKRN2OS, GPR75-ASB3, INAFM1, SUSD4, TTC32, CD207, KCNK12, ECEL1P2, KRABD1, SMIM43, NMI, ECRG4, ESPN, RPL15P3,
RP11-565J7.1, ZNF513, FCF1P2, TMEM169, ZCWPW2, COL6A6, RP11-379F4.1, COL6A4P2, BOLA2P2, CAPN10, RPSAP26, SELP, RBM44, RBP2, CRYGS, CCNJL, RPL23AP36, PPP1R13L, RP11-543B16.1, RP11-26H16.4, AC109829.1, MRAP2, IGFL3, RP11-420L9.2, KLKB1,
WBP1, CHRND, HOXD8, MCEE, SLC10A4, DLL1, AC009060.2, MFSD2B, CFAP65, TTC21A, UCN2, RPSAP22, YPEL5, NRADDP, MORN2, GPR68, FNDC4, RP11-565P22.6, SEMA5B, RP11-420C9.1, DZIP1L, ARAP3, AC006461.2, HNMT, APOC4

Transcription factor: HOXD9 (homeobox D9)
